Organism: Homo sapiens
Source: Gene Ontology annotations
Aspect: molecular function
Evidence codes: IBA biological aspect of ancestor; IEA electronic annotation; IMP mutant phenotype

Genes annotated directly (1):
- UBA6: enables, IMP PMID:17889673; IBA; IEA

GO term: FAT10 activating enzyme activity
Catalysis of the activation of the small ubiquitin-related modifier FAT10, through the formation of an ATP-dependent high-energy thiolester bond.
Identifier: GO:0019780
Parent terms: is a ubiquitin-like modifier activating enzyme activity
